Transcription factor: ZNF37A (zinc finger protein 37A)
Species: Homo sapiens
Database: DoRothEA, low-confidence levels D and E
Confidence scale: A (highest, curated) to E (lowest, predicted from motifs or co-expression)

Confidence E, positive mode of regulation (226):
ZNF343, VPS36, SF3B1, ATG2B, SRSF10, ELP2, ANKRD17, ZC3H11A, MIER3, UFM1, ZNF264, ZNF12, TBCE, PRP4K, N4BP2L2, ZNF480, UBE2G2, TMEM39A, ZNF655, GPATCH2L, UBN2, SMAD4, ATF2, SLC33A1, CLCC1,
ATM, SRSF1, FBXO9, WDR33, HNRNPA2B1, TNRC6A, MDN1, MAP3K7, SLC30A5, ZNF280D, ZNF567, CYP20A1, ZNF397, ZNF268, KRR1, ZBTB35, DNAJC2, PNPT1, IPO8, LRRC58, BPTF, TARDBP, DRC2, ZNF558, ZNF263,
ZNF605, NUP42, ODR4, ING3, ZNF549, POLI, RBM45, ZNF75A, ZFC3H1, ZNF41, ZNF175, CCP110, UBP1, MOSMO, TXLNG, ZNF283, PURB, TRPM7, ZNF611, GPBP1, ZNF286B, TTC21B, ZNF615, ELF2, AP4E1,
ATG12, SIKE1, EIF5, AGO3, SCAF11, ZNF621, ITSN2, ZNF322, ALS2, ZNF451, RPAP2, FUS, CDK13, ZNF234, MTRR, EXOSC3, MTX3, ZNF566, ZFAND1, ZNF235, SMARCAD1, ZNF791, WDR75, GIT2, TYW5,
ZKSCAN5, VPS54, IPO9, FNDC3A, KCTD6, CSPP1, GATC, ZNF354B, ZNF280C, ZNF780B, ZBTB26, MGA, SRSF6, ZNF583, RBM26, KIN, CPSF7, ZNF260, TYW3, ANGEL2, ZNF33A, PMS1, ZNF347, ZZZ3, SECISBP2,
PRR14L, FZD3, MED17, ZNF354A, PCNX4, PUS7L, PAXIP1, TIAL1, C10orf88, NFATC2IP, ZNF354C, MBTPS1, DDX52, CHIC1, ZNF140, ZNF510, EDRF1, ZNF197, SCO1, RCHY1, KRABD5, ZNF302, ZNF507, DTWD1, MLH3,
ZNF470, ZDBF2, TASOR2, RIF1, RAB11FIP2, NOL8, NFE2L3, USP45, ATR, DENND4A, DMTF1, ZNF195, AVIL, U2SURP, MECP2, MON2, ZNF525, THUMPD1, KRIT1, ZNF24, SUGT1, TMEM50B, ICE1, DNAJC24, SUPT7L,
LCOR, ZNHIT6, ZC3H8, GOPC, TRIM44, CPSF6, RPS6KB1, CASD1, ZNF417, ZSCAN29, SUPT20H, RBAK, SEC22B, ZNF189, CCDC66, MIS12, ZNF286A, ZNF721, ANKRD49, RBBP6, ZNF181, ZSCAN30, ZNF585B, ZNF660, CAPRIN2,
ZNF225, ZNF562, GOSR1, ZNF879, PTAR1, TAPT1, DCAF17, TMEM67, TASOR, USP42, SASS6, ZNF551, E2F6, ZNF84, BBIP1, SUCO, GPALPP1, RAD17, PWWP2A, ZNF112, PRDM2, LTV1, ZNF638, ZNF708, TMEM126B,
CEP70
